imipramine pharmacokinetics pathway
Rattus norvegicus, Rat Genome Database Pathway Ontology annotations

The pathway of processing - absorption, distribution, metabolism or elimination - of imipramine. Genetic variations can result in changes in the availability of the drug.

Identifier: PW:0001986
Parent terms: is a imipramine drug pathway
Evidence codes: ISO sequence orthology

Genes annotated directly: ISO from SMPDB (6):
Slc6a4, Slc6a2, Cyp1a2, Cyp3a2, Cyp2c6, Cyp2d4
